Fanconi-Bickel syndrome
Saccharomyces cerevisiae S288C, Alliance of Genome Resources disease annotations

A glucose metabolism disease characterized by hepatorenal glycogen accumulation, proximal renal tubular dysfunction, and impaired utilization of glucose and galactose that has material basis in homozygous or compound heterozygous mutations in the SLC2A2 gene on chromosome 3q26.2.

Identifier: DOID:0070562
Synonyms: FBS; glycogenosis, Fanconi type
Parent terms: is a autosomal recessive disease; is a glucose metabolism disease
Evidence codes: IEA electronic annotation

Associated genes (2):
- VPS73 (putative sugar transporter): implicated via orthology, IEA based on SLC2A2 (Hsa)
- VVS1 (Vvs1p): implicated via orthology, IEA based on SLC2A2 (Hsa)
